Human parainfluenza 3 virus (strain TEX/9305/82): curated Gene Ontology annotations
Source: UniProt-GOA
Evidence codes: ISS sequence or structural similarity

exo-alpha-sialidase activity (molecular function, GO:0004308)
- HN (Hemagglutinin-neuraminidase): enables, ISS
